GO term: ryanodine receptor complex
Species: Canis lupus familiaris
Database: Gene Ontology annotations
Description: A voltage-gated calcium-release channel complex of the sarcoplasmic or endoplasmic reticulum. It plays an important role in the excitation-contraction (E-C) coupling of muscle cells. RyR comprises a family of ryanodine receptors, widely expressed throughout the animal kingdom.
Identifier: GO:1990425
Parent terms: is a voltage-gated calcium channel complex; is a endoplasmic reticulum protein-containing complex; part of sarcoplasmic reticulum membrane
Aspect: cellular component
Evidence codes: IEA electronic annotation

Genes annotated directly (2):
- RYR1 (ryanodine receptor 1): part of, IEA
- RYR2 (ryanodine receptor 2): part of, IEA
